Transcription factor: ZNF100 (zinc finger protein 100)
Species: Homo sapiens
Database: ChEA3 tissue library, all tissues
Content: genes co-expressed with the factor in samples of this tissue

Co-expressed genes (300):
SAG, ZBTB8A, ZBTB8B, RP11-307A17.2, PCDHB1, CCDC122, TCF23, GEMIN6, ZNF26, ZNF506, TBC1D8B, ZNF8, KPNA5, HNRNPA1P54, ZNF70, KLHL33, USHBP1, ZBTB25, TRIM72, RP11-111M22.2, PGBD4, NPFFR1, HERC2P5, RP5-1000K24.2, XKR4,
ZNF527, AC156455.2, ZNF891, CNR2, HERC2P8, ZNF445, TSLIG3C, MANSC1, SLC35E3, RPS6KA5, FAM221A, ZNF814, OR2A42, ZKSCAN3, CYSLTR1, AFMID, ZNF793, TSLIG1, PDE6A, ZNF716, SLC25A16, FBXL20, MTHFD2P1, CATSPERG, CYB5R5,
KCNMB1, KB-1980E6.2, HINFP, MCF2L2, C2orf92, CA5A, MPV17L, ATP6V0A2, LRCH3, SBSPON, ZNF431, ZNF347, RP11-15G8.1, PKD1L2, BCAS4, PCDHA4, OPRD1, FOXL2NB, NIFKP4, SUZ12P1, ASB3, INO80C, TMEM68, RSKR, TMEM213,
NOL9, ZNF714, MPLKIP, POLR3K, ZNF556, GPALPP1, HNRNPA1P20, HELB, C2orf81, C5AR2, OLA1P3, ADAMTSL3, RILPL1, CHST5, AFG2A, MYO3B, GOSR1, RP1-34L19.1, ZNF785, DNAAF10, ZNF66, TCEANC2, CCNB3P1, ALG14, CDKL5,
CYP27C1, KIN, CACNA1A, CTD-2521M24.4, ASPA, MARVELD2, HRH4, TCAF2, LRRC57, CTC-281F24.3, XRCC2, SHOX, ZNF320, SPINK9, AP006285.1, AP006285.2, TRIM73, CATSPERB, CLN5, CCNL2P1, OR7D2, RHD, RP11-153I24.5, SMAD2, ZNF273,
NUGGC, CFAP97D1, TMPRSS11BNL, ZNF99, USP8, RP11-208P4.1, LINC02210, RNASEH2B, CSPG4P12, TMEM116, ABCC9, ZBTB20, GABPB2, ZNF738, C15orf40, PDE11A, PAAF1, ACBD7, HCAR1, C6orf141, EFCAB11, TFAP2D, PEX26, AC083899.1, BNIP3P37,
KIAA1328, SPRYD4, AP4S1, PXMP4, IZUMO2, ORC4, FAM228B, YWHAQP5, CMB9-22P13.1, AC016712.1, DOCK8-AS1, NCMAP, FRMPD1, MORN3, ZNF850, RPAP2, ZNF382, CFAP69, SLC36A2, XPNPEP3, ZNF674, STMND1, P2RX5-TAX1BP3, PPP5D1P, KCNG4,
DDX50P1, CRPPA, HSP90AB7P, CATIP, PIAS2, ZNF471, METTL16, PDE12, SLC19A4P, SLC9A4, ATP8B3, NAALADL2, MGAT4C, ARHGAP28, RP11-286N22.8, PLEKHD1, METTL21A, FAM197Y2, IHO1, ZNF791, ZNF121, ZNF726, BTBD7P1, PDGFA, GBP1P1,
MEIOC, PDZD7, MIPOL1, TMEM266, CCL16, C4orf36, KCNE4, OPHN1, ZC3H8, WTIP, RP11-10O17.1, CRX, ZNF554, ZNF626, GNRHR2, RPAIN, CEP112, MS4A10, RP11-229P13.2, SPC25, UBTFL9, ZNF713, DHODH, ZNF557, RAD52,
FBXO48, AL354828.2, ZNF675, RNFT2, RP11-93O17.2, OLA1P2, ZYG11A, RP11-473P24.2, RP11-503N18.5, GPR137C, L2HGDH, MBD5, SBF2, RP11-10G12.2, RP11-646I6.3, TMC2, GPLD1, ZNF430, RP11-551L14.4, ZNF280D, PDP2, RP11-586D19.1, HYKK, RP11-455G16.1, BNIP3P28,
ZNF519, HMGN1P14, RP11-484L7.2, MRPL42, MDM4, CCDC169, FAM241A, INTU, CRYBB2P1, TMEM212, PDE4C, RP11-58E21.1, SCLY, CEACAM22P, AKR1B15, CDKL1, PCDHB13, GLB1L3, ZNF397, AGO3, HTN1, ACOXL, KCTD19, RSPH3, SPATA6L,
ZDHHC15, PDCL2, CDC20B, ZNG1F, MTFMT, RP11-648O15.1, RP11-209M4.1, SERAC1, XKR5, DLEU1, EBPL, MYCBPAP, ZNF283, GPR85, ZNF470, TNRC6B, ZNF788P, POU5F2, LYRM4, OR7E94P, MRPS33, ZNF587, TERB1, ZFP14, PCDHA9
